Organism: Homo sapiens
Source: ChEA3, GTEx co-expression library
Content: the 300 genes whose expression follows the factor's most closely across GTEx samples

Co-expressed genes (300):
COIL, ZFAND4, EFCAB6, TEX56P, RNF148, KLHL10, FAM186B, FAM217A, BOD1L2, SUN3, LCA5L, EQTN, SPACA1, CALR3, UBE2U, C11orf65, MISFA, CHCT1, NT5C1B, ZC3H11D, PIH1D2, FTMT, PGK2, TMCO2, SAXO1,
ODF2, SPATA31G1, LYZL2, CIMIP4, CATSPER3, DDX20, LYZL1, ADAM29, SPATA31F1, CFAP97D1, TCP11, CCDC110, LINC01304, SOX30, LINC01539, TSACC, RGSL1, TBATA, TPD52L3, LINC02901, DAB1-AS1, ADAD1, NUP155, ZBTB20, ROPN1B,
PLCZ1, IGSF11-AS1, CRISP2, CCDC196, TULP2, PRSS54, DDI1, UBQLN3, GARIN1B, PPP1R2B, GTSF1L, ACRV1, AKAP3, C1orf56, CNBD2, CSMD2-AS1, FBXO24, DEUP1, GK2, ABHD1, ERICH2, SPACA7, TMCO5A, STPG3, CT62,
TSGA13, ASB17, PDCL2, ACTL7A, TEKT3, PAPOLB, ACTRT3, FAM221B, MARCHF10, ADAM32, LINC00635, PRR30, LINC00927, TBC1D21, TEX38, LINC01095, CPA5, SPACA3, CUL3, WBP2NL, ACRBP, DCAF1, PFN4, BTG4, ROPN1,
ZPBP, SPMAP2, ZNRF4, CCDC83, CCDC27, PABPC3, SSMEM1, TMEM270, IQCF1, CAGE1, CASC16, MAEL, RFPL3S, SUN5, TSBP1, PHACTR2-AS1, TTC29, CCIN, CCDC185, SPATA46, SPATA19, SPATA4, ZC3H14, UBL4B, BPIFA3,
ACSBG2, TEX55, PWRN2, FSCB, TRIML1, TEKT5, LYZL4, GTSF1, CIMIP2A, SRRM5, CCT8L2, SLCO6A1, RGS22, LRRC18, BRDT, RGPD4-DT, SMG7-AS1, GAPDHS, TXNDC2, ACTRT2, LEMD1, GSG1, RPL10L, PHF7, LARGE-AS1,
ODF1, RNF32, IRGC, NSUN4, GARIN5B, OR2H1, ACTL9, YBX2, CATSPERT, ADAM30, SMCP, GKAP1, MROH2B, TBL2, SPACA4, GABRG3-AS1, RNF133, ACTL7B, CABYR, AGBL5, CATSPERZ, OAZ3, PDHA2, IL13, CCDC87,
FBXO39, TCP10L, CCT6B, LINC01676, CCDC116, C16orf90, CCDC89, IQCF3, RSPH6A, TEX35, SLC9B1, SPATA42, LINC02583, CCDC158, BANF2, CAPZA3, FNDC11, PPM1G, DSCR8, ACR, ERICH6, LINC01191, CCDC7, CCDC70, KIF2B,
PROCA1, C16orf82, CCDC63, SPATA12, TMEM210, C4orf17, GARIN2, TEX46, NUTM1, FANCD2OS, RNF151, FSCN3, CCDC182, SEPTIN12, PMFBP1, DRICH1, PP2D1, IZUMO2, HDGFL1, MIR663AHG, SPATA17, SRRM2-AS1, TNP1, C9orf153, FNDC8,
C9orf43, SPATA16, HMGB4, KCNU1, LINC00347, SPMIP4, CCDC54, C1orf185, LRRC74A, IQCF2, DNAJC5B, IQUB, MCHR2-AS1, CIBAR1P2, LINC00301, TSKS, PIPSL, ACTL10, PRKACG, C20orf141, SPZ1, PPP1R36, C16orf96, TTLL5, TTC23L,
CST13P, FER1L5, SPATA24, GARIN3, LEF1-AS1, TPPP2, KDM4D, KIF9, ISG20L2, PRPS1L1, PRR22, CCER1, CEP295NL, LRRC36, TBC1D28, CBY2, SPATA3-AS1, ERVW-1, C16orf95, MARCHF11, TSPAN16, LDHC, TSGA10, CDIPTOSP, CATSPER4,
SLC6A16, H1-7, DRC10, LRRIQ3, CFAP184, ATP1A4, C10orf62, PCSK4, CDKN3, TMEM239, DNAJB8, SPDYA, ROPN1L, BAG5, ZNF165, LINC01553, RIBC2, RUVBL2, RBMXL2, LINC01744, SPATS1, LINC00710, DBIL5P, PRSS37, CCDC42

Transcription factor: ZNF433 (zinc finger protein 433)
